PMC9538974-JCB 202111137 TableS3.xlsx-AD16 EX527 Down Genes GO BP-Unnamed 83
Homo sapiens, Enrichr library Rummagene signatures

Study: PMC9538974
Set type: gene sets mined from supplementary tables of open-access papers
Resource: https://rummagene.com/

Labelled down (18):
- S1PR1 (sphingosine-1-phosphate receptor 1)
- APELA (apelin receptor early endogenous ligand)
- SAT1 (spermidine/spermine N1-acetyltransferase 1)
- AOC3 (amine oxidase copper containing 3)
- SCP2 (sterol carrier protein 2)
- DBI (diazepam binding inhibitor, acyl-CoA binding protein)
- ACVR1C (activin A receptor type 1C)
- IGFBP7 (insulin like growth factor binding protein 7)
- LMO3 (LIM domain only 3)
- SERPING1 (serpin family G member 1)
- ESM1 (endothelial cell specific molecule 1)
- EGR3 (early growth response 3)
- MTARC1 (mitochondrial amidoxime reducing component 1)
- FGF7 (fibroblast growth factor 7)
- CPE (carboxypeptidase E)
- PLAT (plasminogen activator, tissue type)
- HPSE (heparanase)
- GDF7 (growth differentiation factor 7)
